Organism: Homo sapiens
Source: Gene Ontology annotations
Aspect: biological process
Evidence codes: IEA electronic annotation

Genes annotated directly (1):
- BAP1 (BRCA1 associated deubiquitinase 1): involved in, IEA

Further genes annotated to more specific terms (1):
SMIM1

GO term: nucleate erythrocyte differentiation
The process in which a myeloid precursor cell acquires specializes features of an erythrocyte with a nucleus, as found in non-mammalian vertebrates such as birds.
Identifier: GO:0043363
Synonyms: nucleate RBC differentiation; nucleate red blood cell differentiation
Parent terms: is a erythrocyte differentiation
Child terms with annotated genes: nucleate erythrocyte development (1)
